Organism: Homo sapiens
Source: Harmonizome dataset DisGeNET Gene-Disease Associations
Set type: disease
Association: gene-disease associations curated from genetic association studies
Measurement: genetic association by data aggregation from genome-wide association and other genetic association studies

Genes (13):
AMH, CBX2, DHH, DMRT1, GATA4, IGF1, MAP3K1, NR0B1, NR5A1, SOX9, SRY, TSPYL1, WT1

Gene list: Testicular Dysgenesis
Link: https://www.disgenet.org/browser/0/1/0/C0302885
